Neutrophilic Dermatosis
Homo sapiens, Harmonizome dataset DisGeNET Gene-Disease Associations

Link: https://www.disgenet.org/browser/0/1/0/C1142272
Set type: disease
Association: gene-disease associations curated from genetic association studies
Measurement: genetic association by data aggregation from genome-wide association and other genetic association studies

Genes (12):
- IL1A (interleukin 1 alpha)
- MAP3K5 (mitogen-activated protein kinase kinase kinase 5)
- CD34 (CD34 molecule)
- FLT3 (fms related receptor tyrosine kinase 3)
- PTPN6 (protein tyrosine phosphatase non-receptor type 6)
- LPIN2 (lipin 2)
- CSF3 (colony stimulating factor 3)
- NR0B2 (nuclear receptor subfamily 0 group B member 2)
- CARD9 (caspase recruitment domain family member 9)
- MEFV (MEFV innate immunity regulator, pyrin)
- PSMB8 (proteasome 20S subunit beta 8)
- IL1B (interleukin 1 beta)
